Compound: Daleuton
Species: Homo sapiens
Database: Probes & Drugs

Targets (8):
- ALDH1A1 (aldehyde dehydrogenase 1 family member A1): biochemical pActivity 4.4
- F3 (coagulation factor III, tissue factor): biochemical pActivity 4.32
- F7 (coagulation factor VII): biochemical pActivity 4.32
- OXER1 (oxoeicosanoid receptor 1): biochemical pActivity 5.7
- PPARA (peroxisome proliferator activated receptor alpha): biochemical pActivity 5.85
- PPARD (peroxisome proliferator activated receptor delta): biochemical pActivity 5.37
- PPARG (peroxisome proliferator activated receptor gamma): biochemical pActivity 5.62
- PTGS1 (prostaglandin-endoperoxide synthase 1): inhibitor
